# cell adhesion involved in biofilm formation

Organism: Escherichia coli K-12
Source: Gene Ontology annotations
Aspect: biological process
Evidence codes: EXP inferred from experiment; IDA direct assay; IEA electronic annotation; IMP mutant phenotype

The attachment of a cell to a solid substrate, via cell adhesion molecules, contributing to the formation of a biofilm.

Genes annotated directly (6):
- cpxA (sensor histidine kinase CpxA): involved in, IMP PMID:10483736
- pgaB (poly-beta-1,6-N-acetyl-D-glucosamine N-deacetylase and beta-1,6 glycoside hydrolase): involved in, IEA
- pgaC (poly-N-acetyl-D-glucosamine synthase subunit PgaC): acts upstream of or within, EXP PMID:15090514; IMP PMID:15090514 | involved in, IDA PMID:23202856; IEA
- pgaD (poly-N-acetyl-D-glucosamine synthase subunit PgaD): acts upstream of or within, EXP PMID:15090514; IMP PMID:15090514; IMP PMID:18359807 | involved in, IDA PMID:23202856
- ycgV (putative autotransporter adhesin YcgV): acts upstream of or within, IMP PMID:15659678
- yeeJ (inverse autotransporter adhesin): acts upstream of or within, IMP PMID:15659678

Complexes and other annotated entities (1):
- pgaCD beta-glycosyltransferase complex: involved in, IDA PMID:23202856

Further genes annotated to more specific terms (43):
- fimA (type 1 fimbriae major subunit)
- dgcN (diguanylate cyclase DgcN)
- ycbU (putative fimbrial protein YcbU)
- dgcQ (diguanylate cyclase DgcQ)
- yadN (putative fimbrial protein YadN)
- dgcM (diguanylate cyclase DgcM)
- dgcC (diguanylate cyclase DgcC)
- yraH (putative fimbrial protein YraH)
- ybgD (putative fimbrial protein YbgD)
- sfmA (putative fimbrial protein SfmA)
- ydeS (putative fimbrial protein YdeS)
- dgcI (putative diguanylate cyclase DgcI)
- ydeQ (putative fimbrial adhesin protein YdeQ)
- yraK (putative fimbrial adhesin YraK)
- cdgI (putative c-di-GMP binding protein CdgI)
- dgcF (putative diguanylate cyclase DgcF)
- yehA (putative fimbrial adhesin YehA)
- dgcZ (diguanylate cyclase DgcZ)
- fimI (putative fimbrial protein FimI)
- yfcR (putative fimbrial protein YfcR)
- fimG (type 1 fimbriae minor subunit FimG)
- yfaL (putative autotransporter adhesin YfaL)
- yfcV (putative fimbrial protein YfcV)
- yadM (putative fimbrial protein YadM)
- ycbV (putative fimbrial protein YcbV)
- dosC (diguanylate cyclase DosC)
- sfmF (putative fimbrial protein SfmF)
- yehD (putative fimbrial protein YehD)
- yfcP (putative fimbrial protein YfcP)
- sfmH (putative fimbrial adhesin protein SfmH)
- yadL (putative fimbrial protein YadL)
- ymdF (stress-induced bacterial acidophilic repeat motifs-containing protein YmdF)
- fimF (type 1 fimbriae minor subunit FimF)
- fimH (type 1 fimbriae D-mannose specific adhesin)
- ydeR (putative fimbrial protein YdeR)
- dgcP (diguanylate cyclase DgcP)
- ygiL (putative fimbrial protein YgiL)
- dgcJ (diguanylate cyclase DgcJ)
- elfA (putative laminin-binding fimbrial subunit)
- yfcQ (putative fimbrial protein YfcQ)
- yadK (putative fimbrial protein YadK)
- elfG (putative fimbrial-like adhesin protein)
- yadC (fimbrial tip-adhesin YadC)

Identifier: GO:0043708
Parent terms: is a cell-substrate adhesion; part of submerged biofilm formation
Child terms with annotated genes: cell adhesion involved in single-species biofilm formation (45)
